DMTF1 (cyclin D binding myb like transcription factor 1)
Homo sapiens, ChEA3 tissue library, pancreas

Content: genes co-expressed with the factor in samples of this tissue

Co-expressed genes (300):
LINC01347, POGZ, KMT2A, ANKHD1, VPS13B, REV3L, NANOGP5, UBE2V1P1, NPIPB6, BPTF, PRRC2C, AC009060.1, RP11-1023L17.1, RAB11FIP1P1, NAIP, BLOC1S6, STAG3, ATP9B, DNHD1, NPIPB4, AAK1, DST, NCBP3, GTF2IP12, LRRC37A3,
BAZ2B, REL, RP11-295P9.13, JMJD1C, EBLN2, POU2F1, GTF2IP20, RP11-274B21.1, BMS1P1, SPEN, RP11-419C5.2, CHD2, NFAT5, RP11-384K6.6, RBM25, ASH1L, BRD10, RP11-82O19.2, RP11-792A8.1, ZNF789, PHIP, FNBP4, LRRC37A2, KMT2C, OR4A14P,
KANSL1, CHD7, SETD5, RBBP6, RP11-347C12.1, HMGB3P7, PCGF3, SMG1P1, AL023875.1, KMT2E, LRCH3, ATP6V0E1P2, ZNF621, SPRED3, ZNF292, SEC31B, TBC1D8B, CPLANE1, ATXN7, MTATP6P11, ORC4, OCLM, MTCYBP32, RP11-274B21.2, RP11-289A15.1,
CTD-2325K12.1, MTRNR2L1, GAPDHP49, MTND5P26, SPDYE5, GPATCH2L, HSPE1P28, ZDHHC14, UBN2, TAS2R63P, RALGAPA1P1, RP11-322D14.1, ZNF154, RP11-927P21.12, CEACAM19, MTRNR2L12, RP11-90O23.1, YBX1P8, OMG, HMGB1P23, MTND2P2, SMG1, RBM5, EP400P1, AGO3,
RP11-1277A3.2, RP5-926E3.1, NKTR, NPIPA1, AC004824.1, AC004824.2, GSG1, MTND5P14, TAC4, AC124914.3, RPL12P20, ZNF101P2, RP11-317F20.2, HYDIN2, ZSCAN30, RP11-359I18.1, PFN1P2, ZNF774, NECTIN4-AS1, ATXN2, AC069063.2, MPV17L, RLIMP1, SPDYE1, ZNF552,
BRD7P4, LHFPL5, ZNF814, MASP2, BTBD18, ZNF827, ZNF782, RP11-182I10.1, RP11-1109M24.14, WDR19, TPM3P1, FAM241A, MTND4P14, RP11-484D2.3, HNRNPA1P68, NUTM2HP, RP11-30B1.1, FBXL20, MORC4, GPATCH8, NPM1P30, RPS12P27, SPDYE16, ZNF655, SRSF11,
SKINT1L, TAS2R15P, HECTD4, MTND1P11, NPIPA7, PLGLB1, PCLO, AKAP9, BCLAF3, EP300, RBM26, MTCO3P2, AC016549.1, LUC7L, WDR59, CACNA1C, MT-ND4L, MIPOL1, RP11-112L18.1, AC073333.1, NPIPB3, HNRNPA1P42, NPIPB5, MTND5P2, CACYBPP1,
LRRTM2, RP11-574K11.31, ABI2, MAPK6P3, RP11-201O14.1, RP1-37M3.8, MTRNR2L10, SLC24A1, MAMLD1, CTD-2560C21.1, RSKR, TPMTP2, RP11-1174L13.2, HNRNPA1P15, AIG1P1, RP11-571F15.2, TMEM45A, DAO, RP11-814E24.3, CLCN6, RP11-393I2.2, MTRNR2L6, MSH5, RP1-128O3.5, DNAJB7,
RP11-677N16.1, RP11-697N18.2, ZNF462, SUMO2P14, RP11-365D9.1, FTH1P14, LRRFIP1, RP11-829H16.5, OR7E162P, MARK3, HERC2P9, HTR3B, HNRNPH1P1, PPP1R13B, RP11-573M3.3, LMLN, PSMD8P1, DIP2C-AS1, SHPRH, PRR14L, PHF21A, DNAJC19P5, ATP5MFP6, PBOV1, RP11-1G11.2,
RP11-382A20.1, PAICSP1, AC002984.2, SETD2, RP11-526A4.1, RP11-384L8.2, HSPD1P11, LRIG2, RP11-174N3.4, AP000662.9, SRRM1, MDM4, AC023283.1, AGAP6, KCNC4, PCDHGA8, MTND4P32, CNKSR3, RPL36AP33, GABBR1, TRIM52, RP11-271K11.5, RPL7P39, HADHAP1, CH17-472G23.4,
RP11-592P9.3, HNRNPA1P45, HIVEP1, RPL17P17, USP49, NIPBL, POLHP1, RP4-744I24.4, KLF7, DDX3P1, SPDYE2, MBD5, PRDM2, HMBOX1, RPAP2, AC012513.4, TRIM33, AHI1, ADAMTSL3, DIP2A, PNN, ZNF382, AC090154.1, KIAA1328, RP11-759A9.2,
RP11-293G6__B.8, SRRM2, ZNF8, ZNF280D, UBE2Q2P1, MTATP6P1, MTCO3P44, PRPF38B, KLHL3, PPIG, TPT1P10, MFSD1P1, NSD3, AC131263.1, RP11-1113L8.6, OGT, OLA1P1, RP11-382B18.5, AC005086.2, RPL23AP34, BRCC3P1, ANKRD17, INO80D, RP11-492I2.1, AGAP5
